LHFPL6
Homo sapiens, miEAA, miRTarBase mature

microRNAs (20):
hsa-miR-4455, hsa-miR-568, hsa-miR-3613-5p, hsa-let-7c-3p, hsa-miR-3668, hsa-let-7g-3p, hsa-miR-323a-3p, hsa-miR-7852-3p, hsa-miR-574-5p, hsa-miR-493-5p, hsa-miR-3149, hsa-miR-376a-2-5p, hsa-miR-147a, hsa-miR-6867-5p, hsa-miR-6818-5p, hsa-let-7a-2-3p, hsa-miR-215-5p, hsa-miR-3935, hsa-miR-192-5p, hsa-miR-8068
